# eyelid development in camera-type eye

Organism: Sus scrofa
Source: Gene Ontology annotations
Aspect: biological process
Evidence codes: IEA electronic annotation; ISS sequence or structural similarity

The progression of the eyelid in a camera-type eye from its formation to the mature state. The eyelid is a membranous cover that helps protect and lubricate the eye.

Genes annotated directly (5):
- INHBA (inhibin subunit beta A): involved in, ISS; IEA
- PRICKLE1 (prickle planar cell polarity protein 1): involved in, IEA
- TWIST1 (twist family bHLH transcription factor 1): involved in, IEA
- STRA6 (signaling receptor and transporter of retinol STRA6): involved in, IEA
- SOX11 (SRY-box transcription factor 11): involved in, ISS; IEA

Identifier: GO:0061029
Parent terms: is a animal gross anatomical part developmental process; part of camera-type eye development
